YWHAE (Homo sapiens): relations recorded in MSigDB transcription factor motif sets

YWHAE has its expression controlled by EGR1; ELK1; GATA1; GATA2; GFI1; LEF1; MAZ; MIF; MYB; MYOD1; NRF1; PAX4; PTF1A; RFX1; SP1; SP3; SREBF1; YY1.